Sensorineural Hearing Loss MP:0004740
Mus musculus, Enrichr library MGI Mammalian Phenotype Level 4 2024

Set type: genes associated with a phenotype
Resource: http://www.informatics.jax.org/

Genes (37):
Atp2b2, Cacna1d, Cdc14a, Cdkn2d, Col11a2, Col4a3, Col4a4, Emx2, Fgfr3, Gabra5, Gabrb2, Gabrb3, Gata3, Gjb6, Idua, Igf1, Ildr1, Kcnma1, Kcnq4, Large1, Psap, Myo7a, Ndp, Ngfr, Pou3f4,
Pou4f3, Scarb2, Slc12a6, Slc17a8, Slc19a2, Slc26a4, Slc44a2, Slc7a14, Synj2, Thrb, Tmtc4, Wbp2
